Organism: Saccharomyces cerevisiae S288C
Source: Alliance of Genome Resources disease annotations
Evidence codes: IEA electronic annotation

Associated genes (1):
- YIM1 (Yim1p): implicated via orthology, IEA based on RTN4IP1 (Hsa)

Disease: optic atrophy 10
An optic atrophy characterized by early-onset optic neuropathy and mitochondrial defects that has material basis in homozygous or compound heterozygous mutation in the RTN4IP1 gene on chromosome 6q21.
Identifier: DOID:0111434
Synonyms: OPA10; optic atrophy 10 with or without ataxia, impaired intellectual development and seizures; OPTIC ATROPHY 10 WITH OR WITHOUT ATAXIA, INTELLECTUAL DISABILITY, AND SEIZURES; optic atrophy 10 with or without ataxia, mental retardation, and seizures; RTN4IP1-RELATED CONDITION; RTN4IP1-related disorders
Parent terms: is a autosomal dominant disease; is a intellectual disability; is a visual epilepsy; is a Ataxia; is a Hereditary Optic Atrophies
